GO term: negative regulation of signal transduction
Species: Canis lupus familiaris
Database: Gene Ontology annotations
Description: Any process that stops, prevents, or reduces the frequency, rate or extent of signal transduction.
Identifier: GO:0009968
Synonyms: down regulation of signal transduction; down-regulation of signal transduction; downregulation of signal transduction
Parent terms: is a regulation of signal transduction; is a negative regulation of cell communication; is a negative regulation of signaling; is a negative regulation of response to stimulus
Regulates: negatively regulates signal transduction
Child terms with annotated genes: negative regulation of cytokine-mediated signaling pathway (36); negative regulation of platelet-derived growth factor receptor signaling pathway (6); negative regulation of receptor guanylyl cyclase signaling pathway (4); negative adaptation of signaling pathway (10); termination of signal transduction (3); negative regulation of Wnt signaling pathway (113); negative regulation of vascular endothelial growth factor receptor signaling pathway (8); negative regulation of lipopolysaccharide-mediated signaling pathway (6); negative regulation of toll-like receptor signaling pathway (13); negative regulation of toll-like receptor 2 signaling pathway (1); negative regulation of toll-like receptor 4 signaling pathway (5); negative regulation of fibroblast growth factor receptor signaling pathway (10); negative regulation of insulin-like growth factor receptor signaling pathway (2); negative regulation of G protein-coupled receptor signaling pathway (41); negative regulation of Notch signaling pathway (19); negative regulation of Toll signaling pathway (1); negative regulation of smoothened signaling pathway (13); negative regulation of insulin receptor signaling pathway (18); negative regulation of antigen receptor-mediated signaling pathway (22); negative regulation of neurotrophin TRK receptor signaling pathway (2); negative regulation of growth hormone receptor signaling pathway (4); negative regulation of transmembrane receptor protein serine/threonine kinase signaling pathway (74); negative regulation of GDF15-GFRAL signaling pathway (1); extracellular negative regulation of signal transduction (1); negative regulation of glutamate receptor signaling pathway (1); negative regulation of vascular endothelial growth factor signaling pathway (5); negative regulation of signal transduction in absence of ligand (14); negative regulation of ERBB signaling pathway (18); negative regulation of Fas signaling pathway (1); negative regulation of hepatocyte growth factor receptor signaling pathway (1); negative regulation of intracellular signal transduction (432); negative regulation of receptor signaling pathway via STAT (11); negative regulation of Fc-gamma receptor signaling pathway involved in phagocytosis (1); negative regulation of CD40 signaling pathway (1); negative regulation of integrin-mediated signaling pathway (2); negative regulation of apoptotic signaling pathway (109)
Aspect: biological process
Further genes annotated only to more specific terms: 756
Evidence codes: IBA biological aspect of ancestor; IEA electronic annotation

Genes annotated directly (2):
- INPP5D (inositol polyphosphate-5-phosphatase D): involved in, IBA; IEA
- UBASH3B (ubiquitin associated and SH3 domain containing B): involved in, IBA; IEA

Genes annotated directly: involved in, IEA (23):
SIGIRR DDIT4L CD22 GSK3B HHIP ARRB1 MPIG6B GSK3A NFKBIL1 LRRK2 TRAIP SFRP5 OVOL3 ACVR1 ERBB3 ARRB2 HSF4 KIF26A DUSP3 DDIT4 NLRP12 BRAP OVOL2
